# Nephritis, Interstitial

Organism: Homo sapiens
Source: DisGeNET, all sources
Class: Disease or Syndrome

Score 0.3 or more (24):
CCL7, UMOD, CLCN5, SLC4A1, FAN1, ALB, APRT, ATP6V1B1, CRP, CYP2C9, CYP2D6, DCN, DHCR7, GLA, NGF, REN, CCL1, CCL2, SLC3A1, SLC12A3, THBS1, SLC7A9, SEC61A1, SLC16A12

Score 0.1 to 0.3 (2):
- XDH (xanthine dehydrogenase)
- RNLS (renalase, FAD dependent amine oxidase)

Score below 0.1, mostly text-mined (53):
IGAN1, ACE, HLA-DRB1, APOA1, CCN2, HLA-DQA1, IL10, HNF1B, TGFB1, AGT, ANGPT1, B2M, BRAF, CD68, CCR5, EDN3, EGR1, F10, FGF2, FLI1, FLII, GZMB, HLA-DQB1, IGSF3, HSPG2,
IGHA1, IGHG3, IL2, IL4, IL6, IL18, MPO, MUC1, NOS1, NOS2, CCN3, PDCD1, SERPINB9, SDC1, SDC2, TCF7L2, TM7SF2, TNF, TRPC6, APOL1, PLA2R1, TINAG, FOXP3, TTC21B, CNDP1,
RBM45, MIR25, LINC-ROR

UMLS: C0027707
